Organism: Drosophila melanogaster
Source: Alliance of Genome Resources curated wild-type expression

Genes expressed here (6):
- gek (genghis khan): (third instar larval stage, immunohistochemistry) PMID:22007130; (pupal stage P5, immunohistochemistry) PMID:22007130; 1 more
- Dys (Dystrophin): (wandering third instar larval stage, immunohistochemistry) PMID:17215867
- stan (starry night): (pupal stage P6, immunohistochemistry) PMID:12754514
- Dg (Dystroglycan): (wandering third instar larval stage, immunohistochemistry) PMID:17215867
- Ptp69D (Protein tyrosine phosphatase 69D): (third instar larval stage, immunohistochemistry) PMID:10230791; (larval stage, immunohistochemistry) PMID:10230791
- Alk (Anaplastic lymphoma kinase): (third instar larval stage, immunohistochemistry) PMID:17350579

Structure: lamina plexus
Region of the lamina where the axons of photoreceptor cells R1-R6 form a dense layer of expanded growth cones nestled between two layers of glial cells (Garrity et al., 1999).
Identifier: FBbt:00001943
Synonyms: lamina plexiform layer
Parent terms: is a anterior ectoderm derivative; is a synaptic neuropil layer; part of lamina
